diencephalon
Danio rerio, ZFIN single-gene phenotypes, by affected structure or process

The more posterior and ventral of two forebrain neuromeres, the other being the telencephalon; major derivatives are the eye cups, the brain pretectal region, the thalamus, hypothalamus, and epithalamus (including the habenula and epiphysis).

Identifier: ZFA:0000101
Parent terms: is a anatomical entity; is a multi-tissue structure; part of forebrain
Child terms with annotated genes: hypothalamus (68); hypophysis (57); optic stalk (22); third ventricle (30); synencephalon (17); diencephalic white matter (130); pretectum (11); preoptic area (27); epithalamus (58); caudal tuberculum (28); thalamus (27); diencephalic nucleus (26)
Aspect: zebrafish anatomy
Further genes annotated only to more specific terms: 302

Genes whose perturbation gives this phenotype (106):
- acvr1l (activin A receptor, type 1 like): (bilateral) acvr1l<tm110b/tm110b> (TU) ZDB-PUB-070409-7
- alox12 (arachidonate 12-lipoxygenase): (decreased size) AB + MO1-alox12 ZDB-PUB-111207-10
- ap1g1 (adaptor related protein complex 1 subunit gamma 1): (decreased amount) WT + MO2-ap1g1 ZDB-PUB-170405-7
- ap1g2 (adaptor related protein complex 1 subunit gamma 2): (decreased amount) WT + MO1-ap1g2 ZDB-PUB-170405-7
- ap4s1 (adaptor related protein complex 4 subunit sigma 1): (decreased amount) AB + MO2-ap4s1 ZDB-PUB-200403-194
- apc (APC regulator of WNT signaling pathway): (decreased size) WT + MO2-apc ZDB-PUB-090429-13; (flattened) WT + MO2-apc ZDB-PUB-090429-13; (flattened) apc<zf134/+> + MO2-apc ZDB-PUB-090429-13; 5 more
- arnt2 (aryl hydrocarbon receptor nuclear translocator 2): (ventral region decreased amount) arnt2<hi2639cTg/hi2639cTg> ZDB-PUB-170901-1; (dopaminergic neuron decreased amount) arnt2<m1055/m1055> ZDB-PUB-090302-11
- atg5 (ATG5 autophagy related 5 homolog (S. cerevisiae)): (dopaminergic neuron decreased amount) AB + MO1-atg5 ZDB-PUB-170921-9
- atp13a2 (ATPase cation transporting 13A2): (lysosome increased amount) atp13a2<nii1/nii1> ZDB-PUB-200613-9; (lysosome morphology) atp13a2<nii1/nii1> ZDB-PUB-200613-9
- atxn7 (ataxin 7): (increased amount) AB + MO1-atxn7 ZDB-PUB-181118-11; (mislocalised) AB + MO1-atxn7 ZDB-PUB-181118-11
- boc (BOC cell adhesion associated, oncogene regulated): (glial cell mislocalised) boc<ty54z/ty54z> ZDB-PUB-101201-47
- ccdc85b (coiled-coil domain containing 85B): (cell junction morphology) WT + MO1-ccdc85b ZDB-PUB-140712-15; (cell disorganized) WT + MO1-ccdc85b ZDB-PUB-140712-15
- cdx1b (caudal type homeobox 1 b): (dorsal region absent) AB + MO1-cdx1b ZDB-PUB-201120-146; (dorsal region absent) AB + MO4-cdx1b ZDB-PUB-201120-146; (dorsal region mislocalised) AB + MO1-cdx1b ZDB-PUB-201120-146; 3 more
- chd5 (chromodomain helicase DNA binding protein 5): (dorsal region increased amount) WT + MO2-chd5 ZDB-PUB-150621-4
- cirop (ciliated left-right organizer metallopeptidase): (left side absent) cirop<imb10/imb10> (AB) ZDB-PUB-211216-8
- clp1 (cleavage factor polyribonucleotide kinase subunit 1): (apoptotic) clp1<amc1/amc1> ZDB-PUB-140513-86
- coasy (Coenzyme A synthase): (decreased distribution) AB + MO1-coasy ZDB-PUB-161129-5
- crhr1 (corticotropin releasing hormone receptor 1): (decreased amount) crhr1<ca403/ca403> (TL) ZDB-PUB-250217-1
- cyp19a1a (cytochrome P450 family 19 subfamily A member 1a): (decreased distribution) WT + MO2-cyp19a1a ZDB-PUB-180606-6
- dact1 (dishevelled binding antagonist of beta catenin 1): (decreased size) WT + MO1-dact1 ZDB-PUB-041115-3
- ddc (dopa decarboxylase): (dopaminergic neuron spatial pattern) AB/TU + MO1-ddc ZDB-PUB-130903-34
- dharma (dharma): (ventral region hypoplastic) dharma<m168/m168> (AB) ZDB-PUB-970210-6
- dla (deltaA): (morphology) dla<hi781Tg> ZDB-PUB-101222-13
- dld (deltaD): (morphology) dld<tr233/tr233> ZDB-PUB-101222-13
- dlx1a (distal-less homeobox 1a): (decreased amount) dlx1a<ot500/ot500> ZDB-PUB-210723-6
- dlx2a (distal-less homeobox 2a): (decreased amount) dlx2a<ot501/ot501> ZDB-PUB-210723-6
- dlx5a (distal-less homeobox 5a): (increased amount) dlx5a<ot502/ot502> ZDB-PUB-210723-6
- ednraa (endothelin receptor type Aa): (dopamine increased amount) ednraa<tj262/tj262> (AB) ZDB-PUB-190301-5; ((5-hydroxyindol-3-yl)acetic acid increased amount) ednraa<tj262/tj262> (AB) ZDB-PUB-190301-5; (serotonin increased amount) ednraa<tj262/tj262> (AB) ZDB-PUB-190301-5
- extl3 (exostosin like glycosyltransferase 3): (dorsal region flattened) extl3<tm4/tm4> ZDB-PUB-970210-36
- fbxo7 (F-box protein 7): (has fewer parts of type dopaminergic neuron) WT + MO2-fbxo7 ZDB-PUB-121121-37; (has fewer parts of type dopaminergic neuron) WT + MO1-fbxo7 ZDB-PUB-121121-37
- fezf2 (FEZ family zinc finger 2): (dopaminergic neuron decreased amount) fezf2<m808/m808> ZDB-PUB-080922-13
- fgf16 (fibroblast growth factor 16): (neuron differentiation decreased process quality) WT + MO1-fgf16 ZDB-PUB-141031-2
- fgf22 (fibroblast growth factor 22): (ventral region decreased amount) WT + MO1-fgf22 ZDB-PUB-231003-57; (decreased amount) WT + MO1-fgf22 ZDB-PUB-231003-57
- fgf8a (fibroblast growth factor 8a): (dorsal region decreased amount) fgf8a<ti282a/ti282a> ZDB-PUB-170618-19; (dorsal region decreased distribution) fgf8a<ti282a/ti282a> ZDB-PUB-170618-19
- fgfr2 (fibroblast growth factor receptor 2): (decreased amount) WT + MO6-fgfr2 ZDB-PUB-231003-57
- fmr1 (fragile X messenger ribonucleoprotein 1): (ventral region morphology) WT + MO1-fmr1 + MO2-fmr1 ZDB-PUB-061031-11
- fzd8a (frizzled class receptor 8a): (dopaminergic neuron increased amount) WT + MO1-fzd8a ZDB-PUB-080922-13
- gch1 (GTP cyclohydrolase 1): (dopaminergic neuron absent) gch1<zf3631/zf3631>; pku2Et (AB) ZDB-PUB-211211-8; (dopaminergic neuron decreased distribution) gch1<zf3631/zf3631>; pku2Et (AB) ZDB-PUB-211211-8
- gdf3 (growth differentiation factor 3): (bilateral symmetry) WT + MO3-gdf3 ZDB-PUB-130710-51
- gdnfa (glial cell derived neurotrophic factor a): (dopaminergic neuron decreased distribution) ot80Tg + CRISPR1-gdnfa + CRISPR2-gdnfa + CRISPR3-gdnfa + CRISPR4-gdnfa + CRISPR5-gdnfa (AB) ZDB-PUB-200626-10; (dopaminergic neuron decreased amount) AB + CRISPR1-gdnfa + CRISPR2-gdnfa + CRISPR3-gdnfa + CRISPR4-gdnfa + CRISPR5-gdnfa ZDB-PUB-200626-10; (cell population proliferation decreased process quality) ot80Tg + CRISPR1-gdnfa + CRISPR2-gdnfa + CRISPR3-gdnfa + CRISPR4-gdnfa + CRISPR5-gdnfa (AB) ZDB-PUB-200626-10
- gnl2 (G protein nucleolar 2): (dorsal region physical object quality) gnl2<bw41c/bw41c> ZDB-PUB-110524-17; (physical object quality) gnl2<bw41c/bw41c> ZDB-PUB-110524-17
- gpr101 (G protein-coupled receptor 101): (dorsal side decreased size) gpr101<y629/y629> (EKW) ZDB-PUB-201130-10; (dorsal side decreased size) gpr101<y630/y630> (EKW) ZDB-PUB-201130-10
- gpr161b (G protein-coupled receptor 161b): (morphology) WT + MO1-gpr161b ZDB-PUB-080902-26
- grk5l (G protein-coupled receptor kinase 5 like): (bilateral symmetry) WT + MO1-grk5l ZDB-PUB-130904-35
- gsx2 (GS homeobox 2): (increased amount) gsx2<y691/y691> ZDB-PUB-221004-5; (decreased amount) gsx2<y691/y691> ZDB-PUB-221004-5
- hrh3 (histamine receptor H3): ((5-hydroxyindol-3-yl)acetic acid decreased amount) hrh3<uol1/uol1> ZDB-PUB-200804-2
- ids (iduronate 2-sulfatase): (ventral region increased amount) WT + MO1-ids ZDB-PUB-190223-15; (dorsal region increased amount) WT + MO1-ids ZDB-PUB-190223-15
- kctd13 (potassium channel tetramerization domain containing 13): (hypoplastic) WT + MO1-kctd13 ZDB-PUB-120522-13
- klf8 (KLF transcription factor 8): (left side absent) AB + MO1-klf8 ZDB-PUB-170720-15; (left side absent) AB + MO2-klf8 ZDB-PUB-170720-15
- lef1 (lymphoid enhancer binding factor 1): (dopaminergic neuron increased amount) WT + MO2-lef1 ZDB-PUB-080922-13
- lmo4la (LIM domain only 4-like a): (increased length) WT + MO2-lmo4a + MO3-lmo4a ZDB-PUB-070820-2; (increased size) WT + MO2-lmo4a + MO3-lmo4a ZDB-PUB-070820-2
- LOC101883808 (kelch domain-containing protein 1): (dopaminergic neuron differentiation decreased process quality) WT + MO1-klhdc1 ZDB-PUB-210407-72; (ventral region decreased amount) WT + MO1-klhdc1 ZDB-PUB-210407-72; (ventral region absent) WT + MO1-klhdc1 ZDB-PUB-210407-72
- lrrk2 (leucine-rich repeat kinase 2): (dopaminergic neuron irregular spatial pattern) AB + MO5-lrrk2 ZDB-PUB-110629-31; (dopaminergic neuron irregular spatial pattern) AB + MO1-lrrk2 + MO2-lrrk2 ZDB-PUB-110629-31; (dopaminergic neuron decreased amount) WT + MO1-lrrk2 + MO2-lrrk2 ZDB-PUB-100504-5; 3 more
- lzic (leucine zipper and CTNNBIP1 domain containing): (degenerate) WIK/AB + MO1-lzic ZDB-PUB-050607-10; (degenerate) WIK/AB + MO2-lzic ZDB-PUB-050607-10
- mapk8b (mitogen-activated protein kinase 8b): (right side spatial pattern) TU + MO1-mapk8b ZDB-PUB-170608-5; (spatial pattern) TU + MO1-mapk8b ZDB-PUB-170608-5
- marchf5 (membrane-associated ring finger (C3HC4) 5): (ventral region absent) WT + MO1-marchf5 ZDB-PUB-200108-24
- med12 (mediator complex subunit 12): (lacks parts or has fewer parts of type dopaminergic neuron) med12<m807/m807> ZDB-PUB-990416-2
- med13b (mediator complex subunit 13b): (increased amount) AB + MO2-med13b ZDB-PUB-140820-1
- mib1 (MIB E3 ubiquitin protein ligase 1): (decreased amount) mib1<ta52b/ta52b> ZDB-PUB-990119-21; (increased amount) mib1<ta52b/ta52b> ZDB-PUB-030527-5; (increased distribution) mib1<ta52b/ta52b> ZDB-PUB-030527-5
- mir7a-1 (microRNA 7a-1): (increased amount) ia4Tg + CRISPR1-mir7a-1 + CRISPR2-mir7a-1 ZDB-PUB-200403-108; (decreased amount) WT + CRISPR1-mir7a-1 + CRISPR2-mir7a-1 ZDB-PUB-200403-108; (increased amount) WT + CRISPR1-mir7a-1 + CRISPR2-mir7a-1 ZDB-PUB-200403-108; 5 more
- mur: (degenerate) mur<th257/th257> ZDB-PUB-970210-19
- ndr1 (nodal-related 1): (ventral region decreased size) ndr1<cz35/cz35> ZDB-PUB-970602-19
- ndr2 (nodal-related 2): (decreased size) ndr2<tf219/tf219> ZDB-PUB-970210-11; (decreased size) ndr2<te262c/te262c> ZDB-PUB-970210-11
- neo1a (neogenin 1a): (morphology) WT + MO2-neo1a ZDB-PUB-040415-3; (lacks all parts of type third ventricle) WT + MO2-neo1a ZDB-PUB-040415-3
- nos1 (nitric oxide synthase 1 (neuronal)): ((3,4-dihydroxyphenyl)acetic acid decreased amount) nos1<sh336/sh336> ZDB-PUB-170928-4
- nr2f1a (nuclear receptor subfamily 2, group F, member 1a): (decreased amount) nr2f1a<sud21/sud21> ZDB-PUB-240124-11; (dorsal side decreased amount) nr2f1a<sud21/sud21> ZDB-PUB-240124-11
- ntrk2b (neurotrophic tyrosine kinase, receptor, type 2b): (ventral region has fewer parts of type diencephalon dopaminergic neuron) ntrk2b<sa13660/sa13660> ZDB-PUB-190216-5; (dopaminergic neuron decreased amount) WT + MO2-ntrk2b ZDB-PUB-190216-5; (ventral region has fewer parts of type diencephalon dopaminergic neuron) WT + MO2-ntrk2b ZDB-PUB-190216-5
- pank2 (pantothenate kinase 2): (decreased distribution) ia50Tg; vu234Tg + MO1-pank2 ZDB-PUB-151019-5; (decreased distribution) AB + MO1-pank2 ZDB-PUB-151019-5; (spatial pattern) AB + MO1-pank2 ZDB-PUB-151019-5
- pard3ab (par-3 family cell polarity regulator alpha, b): (ventral region structure) AB + MO1-pard3ab ZDB-PUB-040325-1
- pax2a (paired box 2a): (distended) pax2a<tu29a/tu29a> ZDB-PUB-031103-15
- peli1b (pellino E3 ubiquitin protein ligase 1b): (decreased size) WT + MO1-peli1b ZDB-PUB-190205-11
- pink1 (PTEN induced kinase 1): (dopaminergic neuron mislocalised ventrally) WT + MO4-pink1 ZDB-PUB-100211-26; (dopaminergic neuron mislocalised ventrally) WT + MO1-pink1 ZDB-PUB-100211-26; (dopaminergic neuron distributed) WT + MO1-pink1 ZDB-PUB-100211-26; 8 more
- pitpnc1a (phosphatidylinositol transfer protein cytoplasmic 1a): (dopaminergic neuron increased amount) pitpnc1a<u506/u506> (AB/TL) ZDB-PUB-180809-7
- pitx3 (paired-like homeodomain 3): (dopaminergic neuron disorganized) WT + MO1-pitx3 ZDB-PUB-071210-17; (has fewer parts of type dopaminergic neuron) WT + MO1-pitx3 + MO4-tp53 ZDB-PUB-071210-17; (lacks all parts of type dopaminergic neuron) WT + MO1-pitx3 ZDB-PUB-071210-17; 1 more
- pla2g6 (phospholipase A2, group VI (cytosolic, calcium-independent)): (decreased amount) TL + MO1-pla2g6 + MO4-tp53 ZDB-PUB-180119-5; (has fewer parts of type dopaminergic neuron) TL + MO1-pla2g6 + MO4-tp53 ZDB-PUB-180119-5
- ppm1e (protein phosphatase, Mg2+/Mn2+ dependent, 1E): (apoptotic) WT + MO1-ppm1e ZDB-PUB-061229-2
- rnf152 (ring finger protein 152): (decreased amount) WT + MO1-rnf152 ZDB-PUB-171226-2
- setdb2 (SET domain bifurcated histone lysine methyltransferase 2): (structure) WT + MO2-setdb2 ZDB-PUB-110128-11; (structure) WT + MO1-setdb2 ZDB-PUB-110128-11
- shox2 (shox homeobox 2): (absent) shox2<nj3/nj3>; e1Tg ZDB-PUB-230104-4; (decreased amount) shox2<nj3/+>; e1Tg ZDB-PUB-230104-4
- sim1a (SIM bHLH transcription factor 1a): (neurosecretory neuron mislocalised) WT + MO2-sim1a ZDB-PUB-090302-11
- slc16a2 (solute carrier family 16 member 2): (apoptotic process increased process quality) WT + MO3-slc16a2 ZDB-PUB-140513-223
- slc18a2 (solute carrier family 18 member 2): (dopaminergic neuron decreased amount) slc18a2<ui105/ui105> ZDB-PUB-220106-8
- slc7a6os (solute carrier family 7 member 6 opposite strand): (disorganized) AB + MO1-slc7a6os ZDB-PUB-150325-2; (dorsal region decreased amount) AB + MO1-slc7a6os ZDB-PUB-150325-2
- smo (smoothened, frizzled class receptor): (ventral region decreased distribution) smo<b641/b641> ZDB-PUB-150926-3; (ventral region decreased amount) smo<b641/b641> ZDB-PUB-150926-3
- sox19b (SRY-box transcription factor 19b): (decreased size) WT + MO7-sox19b ZDB-PUB-191218-2; (decreased size) WT + MO6-sox19b ZDB-PUB-191218-2
- syn3 (synapsin III): (neuron decreased amount) AB + MO1-syn3 ZDB-PUB-221212-1; (decreased amount) nl1Tg + MO1-syn3 (AB) ZDB-PUB-221212-1; (decreased amount) AB + MO1-syn3 ZDB-PUB-221212-1; 2 more
- tbx16 (T-box transcription factor 16): (mislocalised) AB + MO3-tbx16 ZDB-PUB-070907-29
- tsc2 (TSC complex subunit 2): (anterior region disorganized) tsc2<vu242/vu242> (AB) ZDB-PUB-101027-19
- unm_m1165: (dopaminergic neuron mislocalised) unm_m1165<m1165/m1165> ZDB-PUB-100210-1
- unm_t30163: (spatial pattern) unm_t30163<t30163> (TU) ZDB-PUB-060606-1
- unm_t30298: (spatial pattern) unm_t30298<t30298> (TU) ZDB-PUB-060606-1
- unm_t30311: (spatial pattern) unm_t30311<t30311> (TU) ZDB-PUB-060606-1
- unm_t30564: (spatial pattern) unm_t30564<t30564> (TU) ZDB-PUB-060606-1
- unm_t30597: (spatial pattern) unm_t30597<t30597> (TU) ZDB-PUB-060606-1
- unm_tc234e: (degenerate) unm_tc234e<tc234e/tc234e> ZDB-PUB-970210-19
- unm_te356b: (degenerate) unm_te356b<te356b/te356b> ZDB-PUB-970210-19
- unm_tl43f: (degenerate) unm_tl43f<tl43f/tl43f> ZDB-PUB-970210-19
- unm_tm79c: (degenerate) unm_tm79c<tm79c/tm79c> ZDB-PUB-970210-19
- unm_ty19a: (degenerate) unm_ty19a<ty19a/ty19a> ZDB-PUB-970210-19
- vasnb (vasorin b): (ventral region absent) vasnb<sa6027/sa6027> ZDB-PUB-151024-9; (mesenchyme absent) vasnb<sa6027/sa6027> ZDB-PUB-151024-9
- vcp (valosin containing protein): (nucleus aggregated) WT + MO2-vcp ZDB-PUB-120503-23; (apoptotic) WT + MO2-vcp ZDB-PUB-120503-23; (cell decreased amount) WT + MO2-vcp ZDB-PUB-120503-23
- vwc2 (von Willebrand factor C domain containing 2): (decreased amount) WT + MO1-vwc2 ZDB-PUB-170428-4; (neuron differentiation decreased process quality) WT + MO1-vwc2 ZDB-PUB-170428-4; (GABAergic neuron decreased amount) WT + MO1-vwc2 ZDB-PUB-170428-4; 1 more
- wls (Wnt ligand secretion mediator): (dorsal region decreased amount) wls<c186/c186> (AB) ZDB-PUB-150628-4; (absent) wls<c186/c186> ZDB-PUB-170618-19; (dorsal region increased distribution) wls<c186/c186> ZDB-PUB-170618-19; 5 more
- wnt8b (wingless-type MMTV integration site family, member 8b): (dopaminergic neuron increased amount) WT + MO2-wnt8b ZDB-PUB-080922-13
- zdhhc15b (zDHHC palmitoyltransferase 15b): (decreased amount) AB + MO1-zdhhc15b ZDB-PUB-150623-9
- zic1 (zic family member 1 (odd-paired homolog, Drosophila)): (physical object quality) WT + MO4-zic1 ZDB-PUB-090622-3
